# FEZF1 (FEZ family zinc finger 1)

Organism: Homo sapiens
Source: ChEA3 tissue library, upper GI
Content: genes co-expressed with the factor in samples of this tissue

Co-expressed genes (300):
SCRT2, CNOT7P2, MTCYBP4, SUCLA2P1, NPM1P18, RP11-571F15.2, RP11-356O24.1, RP1-152L7.8, RPL12P30, TCN2, NTS, TRBC2, ANP32BP3, RP4-673D20.6, TXNL4B, NIPAL4, ZNF8-ERVK3-1, MANBA, RPL12P37, EVC2, MDH1B, RP5-1022E24.6, USP12, GTSF1, OTUD3,
ZNF675, RP5-882O7.1, ZNF524, FAAH2, PLPPR3, ANXA7, DMRT1, FNDC4, MAT2B, FAHD2A, PPIL6, C14orf119, FERRY3, WNT7A, USH2A, NME9, TTC12, GIPC2, PEX12, RP4-539M6.19, PXMP2, CTB-134H23.3, RP11-134E15.2, VAMP4, PDGFC,
TXNDC2, RBAK, ENOX2, F8A3, ZNF709, TMOD1, TRIM62, PAH, SUZ12, PEX16, RP11-927P21.5, RP4-665N4.4, ZNF496, KLHDC1, EDAR, PTS, ANKRD18DP, SLC38A9, PHEX, LMOD2, DOK1, ADIPOR1, AGGF1P8, SRCIN1, BCL2L12,
MIB2, DFFB, CTNNAL1, AFG3L1P, ANKRD20A7P, STRADB, PSTPIP1, COA6, LRRC77P, DLGAP3, RBMX2, AGAP2, RP4-706A16.3, ZNF271P, EXOSC4, SIGLEC14, RNF10, GID8, CISD2, RUVBL1, CENPW, BEND3, MB21D2, KLF16, TFB1M,
PLEKHG1, CCDC74B, SLC25A26, DRAM2, SMARCA4, PTMAP2, GPX6, TXLNG, PHAX, HRG, PPP1R3D, PODNL1, HBG1, XKR6, RP4-775C13.1, PWWP2B, GLRX2, GRIN2B, EIF3EP2, MNAT1, UBL3, HOXC11, COX6B1P4, PATE2, PPM1A,
CREG1, ELMOD1, EXO5, OPRM1, ITGBL1, ZMAT2, PAK1IP1, LRP1B, RFX8, INPP5K, MTPN, BMS1P15, DCAF12L2, SEPHS1, CYSLTR2, CSMD3, FAR2P1, FAHD2CP, SLC35G5, RARA, SELENBP1, MCOLN2, SLC5A12, IRAK1BP1, GAS2L2,
GTF2IP11, RP11-228G3.1, RTKN2, SPA17, MYL4, NFKBID, LRRC46, LRRC40, SNCA, PLEKHA1, C12orf60, RPS6KC1, CCDC60, RSRC1, PROS1, GLIS3, PHOSPHO2, GON7, HBB, ERI3, CUTC, POLR3D, RP11-187C18.3, MSC, RNASEK-C17orf49,
HMGN5, ANXA13, AKAP6, BPGM, PPIL1, AC003006.7, COQ2, LUC7L, CLCN3, DCAF12, MAD2L1BP, TCEANC2, POMGNT2, ANKS4B, ISCU, GUSBP1, CAMKMT, CIMAP3, RPH3A, IFT22, CYP2B6, PPP3CA, RAB13, COA3, IRX3,
EIF2A, MTFP1, KCNK6, RMI2, ELK3, GPR132, UNC119, MPC2, UBB, PCSK7, CRY1, PIGN, GATAD2A, SRMP2, OR7E162P, RBX1, TCEA1, E2F7, CTSLP2, POU2F2, NECAB1, TRUB2, TCIM, TGFBRAP1, COA8,
TMEM185B, VEZT, ASB18, SEC11A, THAP9, PRDX2, PPA2, TRIP12, PRPF4, NFIX, KIAA1549L, IFT172, PTTG1, FEM1C, BORCS7, TMEM132A, FSD1L, CFAP92, IGSF8, ERCC2, CMYA5, DCXR, DEK, PRR15, ZFP2,
RBMY2FP, PRPF38B, NOL6, SAXO6, RP11-153M3.1, SPOP, CEP41, IPMK, POLL, MRPS31P5, C20orf96, BNIP1, KLHL32, NLRP11, CSNK1G2, GNG7, ARID4B, NXT1, CRIPT, SMIM1, ACSM2B, PHOSPHO1, MEGF11, C8orf34, HINT2,
GFRA2, HOPX, STAT5A, DNAAF3, CD180, DIABLO, AIMP2, TIMM17A, PCDHGA5, CC2D2B, TBCB, CTD-2561J22.2, NR2C2AP, PCDHGB5, BET1L, STK38, RPF1, ZNF317, MXI1, SRSF8, DCK, TMEM266, ASPSCR1, WDR25, CIMIP2A
